# MNT

Organism: Homo sapiens
Source: miEAA, TransmiR Transcription factors precursor

microRNAs (6):
- hsa-mir-17
- hsa-mir-18a
- hsa-mir-19a
- hsa-mir-19b-1
- hsa-mir-20a
- hsa-mir-92a-1
